Organism: Candida albicans SC5314
Source: Gene Ontology annotations
Aspect: cellular component
Evidence codes: IEA electronic annotation

Genes annotated directly (1):
- RPN1 (proteasome regulatory particle base subunit): located in, IEA

GO term: ascospore-type prospore nucleus
Any nucleus that is part of a ascospore-type prospore.
Identifier: GO:1905754
Synonyms: cell nucleus of ascospore-type prospore; nucleus of ascospore-type prospore
Parent terms: is a nucleus; part of ascospore-type prospore
